protein serine/threonine kinase activator activity
Candida dubliniensis CD36, Gene Ontology annotations

Binds to and increases the activity of a protein serine/threonine kinase.

Identifier: GO:0043539
Synonyms: protein ser/thr kinase activator activity
Parent terms: is a protein kinase activator activity
Child terms with annotated genes: cyclin-dependent protein serine/threonine kinase activator activity (6)
Aspect: molecular function
Evidence codes: IEA electronic annotation

Genes annotated directly (3):
- CDC42 (Rho family GTPase): enables, IEA
- CKB2 (casein kinase 2 regulatory subunit): enables, IEA
- RHB1 (putative GTPase): enables, IEA

Further genes annotated to more specific terms (6):
- CD36_01660 (TFIIH complex kinase subunit)
- CD36_03850 (uncharacterized protein)
- CKS1 (cyclin-dependent protein kinase regulatory subunit)
- CLB2 (B-type cyclin)
- CLB4 (B-type cyclin)
- TFB3 (TFIIH/NER complex subunit)
